microRNA set: GO0019863 ige binding
Species: Homo sapiens
Database: miEAA, miRWalk GO mature

microRNAs (3):
- hsa-miR-424-3p
- hsa-miR-335-5p
- hsa-miR-744-5p
